Organism: Mus musculus
Source: Gene Ontology annotations
Aspect: biological process
Evidence codes: IEA electronic annotation; ISO sequence orthology

Genes annotated directly (2):
- Slc5a1 (solute carrier family 5 (sodium/glucose cotransporter), member 1): involved in, ISO
- Slc5a2 (solute carrier family 5 (sodium/glucose cotransporter), member 2): involved in, IEA; ISO

GO term: alpha-glucoside transport
The directed movement of alpha-glucosides into, out of or within a cell, or between cells, by means of some agent such as a transporter or pore. Alpha-glucosides are glycosides in which the sugar group is a glucose residue, and the anomeric carbon of the bond is in an alpha configuration.
Identifier: GO:0000017
Parent terms: is a glucoside transport
